# clathrin coat assembly

Organism: Homo sapiens
Source: Gene Ontology annotations
Aspect: biological process
Evidence codes: IBA biological aspect of ancestor; IDA direct assay; IEA electronic annotation; IMP mutant phenotype; TAS traceable author statement

The process that results in the assembly of clathrin triskelia into the ordered structure known as a clathrin cage.

Genes annotated directly (15):
- FCHO1 (FCH and mu domain containing endocytic adaptor 1): involved in, IMP PMID:20448150; IMP (occurs in clathrin-coated pit) PMID:32098969; IBA; IEA
- PIK3C2A (phosphatidylinositol-4-phosphate 3-kinase catalytic subunit type 2 alpha): involved in, TAS PMID:17371240
- EPS15 (epidermal growth factor receptor pathway substrate 15): involved in, IDA PMID:12807910
- CLINT1 (clathrin interactor 1): involved in, IBA; IEA
- CLTA (clathrin light chain A): involved in, IMP PMID:11756460
- PICALM (phosphatidylinositol binding clathrin assembly protein): involved in, IDA PMID:16262731; IMP PMID:16262731; IEA
- CALY (calcyon neuron specific vesicular protein): involved in, IDA PMID:16595675; IEA
- AP2S1 (adaptor related protein complex 2 subunit sigma 1): involved in, TAS PMID:10753805
- HIP1 (huntingtin interacting protein 1): acts upstream of or within, IDA PMID:11577110 | involved in, IDA PMID:11889126; IBA
- SYNJ2 (synaptojanin 2): involved in, IDA PMID:12699622
- HIP1R (huntingtin interacting protein 1 related): involved in, IBA; IEA
- FCHO2 (FCH and mu domain containing endocytic adaptor 2): involved in, IMP PMID:20448150; IBA; IEA
- CLTC (clathrin heavy chain): involved in, IMP PMID:11756460; IBA
- GAS7 (growth arrest specific 7): involved in, IBA
- GAK (cyclin G associated kinase): involved in, IMP PMID:16155256

Genes annotated directly: involved in, IEA (5):
NSG2, AP2B1, SNAP91, DAB2, NSG1

Further genes annotated to more specific terms (1):
DNM1

Identifier: GO:0048268
Synonyms: clathrin cage assembly
Parent terms: is a protein-containing complex assembly
Child terms with annotated genes: clathrin coat assembly involved in endocytosis (1)
